Anterior cingulate area, dorsal part, layer 2/3
Mus musculus, Enrichr library Allen Brain Atlas

Set type: genes expressed above or below the brain average in a brain structure
Resource: http://www.brain-map.org/

Up-regulated or higher (301):
Abi1, Acmsd, Aco1, Actr8, Adgrf1, Afap1l1, Afg2a, Aldh1a3, Ankrd27, Aqp8, Armc1, Atl1, Atoh8, Atp6v0c, B3galt1, Bak1, Bank1, Blvrb, Brd1, Bsdc1, Btn2a2, C12ORF50, C14ORF166, C15ORF39, C18ORF32,
C1ORF52, C2ORF72, C3ORF17, C4ORF46, C7ORF26, C9ORF131, C9ORF171, C9ORF41, Camk1g, Capn5, Casc3, Ccdc125, Ccdc154, Ccdc92, Ccnj, Cd2ap, Cd3g, Cd72, Cdc26, Cdk13, Cdk2, Cdk2ap2, Cfp, Cggbp1, Chd1,
Chd1l, Chrna2, CLEC18B, Clec1a, Cnga1, Cog3, Cox18, Cpsf1, Cpxm1, Creg2, Crkl, Csn2, Csrnp3, Ctdp1, Cyb5r4, Dand5, Dcun1d5, Ddit3, Ddx3y, Decr2, Dhx16, Dnase1l2, Dpys, Dym, Ebi3,
Egfl7, Eif2b5, Eif2s1, Eif2s2, Elp1, Ep300, Epor, Erg, Evi5, Exoc5, Fabp3, Fbxl12, Fbxo11, Fermt2, Fhod3, Foxd4, Frmpd4, Fry, Fubp3, Fut4, Galc, Gata1, Gfra2, Gipc1, Gja4,
Gnl1, Gnl2, Gopc, Gpat4, Gpr19, Grm3, Gspt2, Gtpbp4, Gucy2d, H2ac15, Haus2, Heg1, Hephl1, Higd1c, Hip1r, Hoxb6, Hspbp1, Hycc2, Ifrd1, Ikzf3, Il1rn, Ing2, Ipo5, Kcng2, Kcnn4,
Keap1, KIAA2026, Kif21b, Kiss1r, Klhl18, Klhl21, Klkb1, Krt6b, Lactb2, Ldb2, Lims2, Lman1l, Lrrc41, Lsm11, Ltk, Ly6d, Ly9, Marveld1, Mbip, Meis3, Hgf, Mfap5, Mga, Mif4gd, Mkrn3,
Morn4, Mpzl3, Mras, Mrm2, Mrpl48, Mrps34, Msl3, Myo18a, Mzf1, Ndst3, Ndufa2, Ndufc2, Neu1, Nlgn1, Nlrc3, Nop58, Nos2, Nos3, Npc1l1, Nt5c, Nudt18, Ogfod2, Or2ag1, Or4e2, Or51i2,
Ostm1, Oxa1l, Pacs1, Pak1ip1, Pcdha6, Pdcd2l, Phf5a, Pik3c2g, Pik3ca, Pir, Piwil2, Pkd1l2, Pkd2l2, Pkn1, Plpp7, Pm20d2, Pmepa1, Pmpca, Polr3h, Ppme1, Prag1, Prdm15, Prom2, Ptdss1, Ptger3,
Ptpn14, Qtgal, Rab20, Rack1, Ralgapb, Raph1, Rbm18, Rbm45, Rdm1, Rest, Rnf114, RSPH3, Rtl6, Rtn4ip1, S100a6, Sec11a, Sec61a2, Sec61b, Serpina12, Serpinc1, Serpinf2, Sft2d1, Shisa5, Sla2, Slc15a4,
Slc26a3, Slc3a2, Slc61a1, Slc7a1, Slu7, Smarca4, Smc6, Smchd1, Smurf2, Smyd3, Snap29, Snrpd3, Specc1l, Spg7, Spock1, Srpx, Ss18, St6gal2, Strn3, Susd2, Susd4, Susd5, Syf2, Tbk1, Tcof1,
Tes, Tesk1, Tfam, Tfr2, Tle2, Tmed9, Tmem121, Tmem127, Tmem240, Tmem64, Tnfrsf11a, Tnfrsf13c, Tnnc1, Tor2a, Tpd52, Trak2, Trib1, Trim21, Tshr, Ttc28, Tulp3, Ubap2, Ube2d3, Ube2e3, Ube2o,
Ubtd2, Ulk3, Ush2a, Usp14, Usp32, Usp37, Usp47, Utp25, Vhl, Vps4b, Wbp2, Wdr45, Wdr48, Wfdc8, Wipf2, Wipi2, Xpnpep1, Yipf1, Yy1, Zan, Zbtb7b, Zfp622, Zfp775, Zmynd15, ZNF292,
ZNF43

Down-regulated or lower (300):
Dbi, Icos, Mrrf, Ublcp1, Btn1a1, Zc3h8, Rec8, Rnpc3, Glul, Commd5, Med31, Slc4a4, Plp1, Gpld1, Ephb1, Inpp5f, Slc41a3, Ndrg1, Hopx, Sema3f, Th, Cabp7, Nts, Pcdhb16, Lgals8,
Tmprss15, Cox10, Gab1, Als2cl, Retreg1, Gltp, Dock10, Ube2f, Cryab, Thsd7b, Lrrc49, Pdzk1ip1, Slc29a1, Selenop, Lck, Zfp92, Scara5, Fkbp14, G3bp1, C14ORF37, Ribc1, Mag, Igf2bp2, Gckr, Fgfr1,
Gjc3, Ca14, Mtus1, Tspan2, P2rx5, Oprm1, Zfp423, Igf2bp3, Tead2, Pnck, Gprc5b, Csrp1, Rab27a, Pctp, Sema6a, Dach1, Usp54, Arpc2, Ciao1, Esyt3, Baiap3, Tmem125, Dennd1b, Dpysl4, Tmem205,
Atp5pf, Trib3, Drd2, Mog, Hook3, Esyt1, Hexd, Cdc45, Bend6, Padi6, Slc6a11, Itgb4, Klrd1, Retn, Tulp4, Gdpd2, Plekhb1, Ptgr2, Gphn, Greb1, Slc9a7, Aifm2, Bcl2l12, Fbln1, Pacs2,
Rab30, Nxph4, Sox10, Sigmar1, Kank4, Evx2, Dpf2, Lrsam1, Mtrr, Qki, Slc17a6, Prlr, Sema3b, Gfra1, Naaa, Cox6b2, Cd209a, Abcd4, Tspan9, Cd274, Chrm2, Creb5, Arrdc3, Gpr84, Slc36a4,
Arhgap22, Sash1, Cacng5, Bbs10, Baz2b, Rps13, Rpl35a, Poc5, Mrgprf, Prokr2, Cyp27a1, Marchf2, Unc5b, Mex3a, Wdsub1, Slc26a6, Tmem101, SERPINB1, Ppox, Gatm, Crot, Hnf1a, Bcl7c, Agpat2, Trim59,
Id4, Cmtm5, Sned1, Arhgef10, Sdc4, C3, Ift52, Fgfr3, Fam199x, Exosc3, Slc8a3, Rgs10, Dtx3l, Myo1d, ZNF449, Pkp1, Tubb4a, Pcbd1, Aga, Rnf170, Fa2h, Plekha8, Slc45a3, Pycr3, Rbms3,
Fgl2, Myom1, Tacr3, Rhbdf2, Odf4, Nfkbie, Hepacam, Clrn3, Fam110c, S100a16, Pla2g7, Eml6, Foxj3, Edaradd, Pcolce2, F2r, Mbp, Mapkap1, Kctd5, Clic6, Foxr2, Carns1, Rgs3, Kcnj16, Parvg,
Orc3, Gnat1, Acsbg1, Eps15l1, Entpd6, Calb2, Aspa, Abhd4, Endod1, Lama1, Rcbtb2, Hc, Ece2, Reep3, Znhit6, Rps24, Tppp3, HIST1H2BI, Ltbp3, Vasp, Rassf9, Caps2, Tex101, Cldn11, Lmo1,
Kcnj10, Sema6d, Osbpl9, Kifc1, Rhog, Tns1, Plcd4, Rnase4, Wnt4, Timm50, Prr5l, Zbtb20, Nrsn2, Qdpr, Tpp1, Txk, Abhd3, Carhsp1, Dpf3, Cartpt, Calml4, Elof1, Phkb, Zdhhc20, Tspan4,
Hoxc11, Map2k6, Pltp, Pou2af1, Timp4, Mrps12, Elovl5, Lmbr1l, Tbrg4, Nudt21, Slc6a9, Lhx4, Ptafr, Lrrc1, Lrch4, Il6st, Rnf185, Wdr18, Slc4a2, Gmps, C11ORF53, Tekt4, Fam120b, Serpinh1, Btd,
Lig1, Cachd1, Arhgap24, Btla, Axl, Tnfrsf17, Tmem63a, Slc44a1, Stard9, Peg10, Spink5, Ca2, Phf10, Nrf1, Stat1, Cd3e, Ttc12, Pkd2, Cdkn2d, Cnr2, Glo1, Wscd1, Thsd1, Lim2, Inpp4b
